Organism: Rattus norvegicus
Source: Gene Ontology annotations
Aspect: biological process
Evidence codes: ISO sequence orthology

Genes annotated directly (1):
- Tirap (TIR domain containing adaptor protein): involved in, ISO

GO term: TIRAP-dependent toll-like receptor 4 signaling pathway
The series of molecular signals initiated by a ligand binding to a toll-like receptor 4 where the TIRAP/MAL adaptor mediates transduction of the signal. Toll-like 4 receptors are pattern recognition receptors that bind bacterial lipopolysaccharide (LPS) to initiate an innate immune response.
Identifier: GO:0035665
Synonyms: MAL-dependent toll-like receptor 4 signaling pathway; MyD88 adapter-like dependent toll-like receptor 4 signaling pathway; TIRAP-dependent TLR4 signaling pathway; TIRAP-dependent toll-like receptor 4 signalling pathway
Parent terms: is a toll-like receptor 4 signaling pathway; is a TIRAP-dependent toll-like receptor signaling pathway
